FOXN1 (Homo sapiens): relations recorded in curated interaction databases

FOXN1 interacts with ACTL6A (IntAct/BioGRID) [PMID 25609649]; ARNT (IntAct/BioGRID) [PMID 25609649]; CDA (IntAct/BioGRID) [PMID 32296183]; CDC23 (IntAct/BioGRID) [PMID 32296183]; CUX1 (IntAct/BioGRID) [PMID 25609649]; DMRT3 (IntAct/BioGRID) [PMID 32296183]; HOXA1 (IntAct/BioGRID) [PMID 32296183]; HOXC13 (IntAct/BioGRID) [PMID 25609649]; HOXD13 (IntAct/BioGRID) [PMID 25609649]; KTN1 (IntAct/BioGRID) [PMID 25609649]; LACTB (IntAct/BioGRID) [PMID 25609649]; LHX8 (IntAct/BioGRID) [PMID 32296183]; MAPKBP1 (IntAct/BioGRID) [PMID 32296183]; NFIX (IntAct/BioGRID) [PMID 25609649]; NR2F6 (IntAct/BioGRID) [PMID 25609649]; OTUD3 (BioGRID) [PMID 35675826]; PIN1 (IntAct/BioGRID) [PMID 32296183]; RPA2 (IntAct/BioGRID) [PMID 25609649]; SATB1 (IntAct/BioGRID) [PMID 25609649]; SATB2 (IntAct/BioGRID) [PMID 25609649]; SIM2 (IntAct/BioGRID) [PMID 25609649]; SMARCB1 (IntAct/BioGRID) [PMID 25609649]; SMARCC2 (IntAct/BioGRID) [PMID 25609649]; SMARCE1 (IntAct/BioGRID) [PMID 25609649]; SPATC1L (IntAct/BioGRID) [PMID 32296183].
FOXN1 interacts with TBP (IntAct/BioGRID) [PMID 25609649]; TFCP2 (IntAct/BioGRID) [PMID 25609649]; TLE5 (IntAct/BioGRID) [PMID 32296183]; TP53 (IntAct/BioGRID) [PMID 25609649]; TRAF2 (IntAct/BioGRID) [PMID 32296183]; TRAPPC6A (IntAct/BioGRID) [PMID 32296183]; TSSK1B (IntAct/BioGRID) [PMID 32296183]; TTF2 (IntAct/BioGRID) [PMID 25609649]; TXNDC5 (IntAct/BioGRID) [PMID 25609649]; UBP1 (IntAct/BioGRID) [PMID 25609649]; VARS1 (IntAct/BioGRID) [PMID 25609649]; YY1 (IntAct/BioGRID) [PMID 25609649].